Organism: Caenorhabditis elegans
Source: WormEnrichr library Phenotypes WormBase 2018
Set type: genes associated with a phenotype

Genes (13):
atfs-1, clpp-1, eat-18, gas-1, hsp-60, lev-10, oig-4, rps-14, spg-7, tfg-1, ubl-5, ulp-2, unc-29

Gene list: protein complex organization variant WBPhenotype:0002132
